prostaglandin-E synthase activity
Homo sapiens, Gene Ontology annotations

Catalysis of the reaction: prostaglandin H(2) = prostaglandin E(2).

Identifier: GO:0050220
Parent terms: is a intramolecular oxidoreductase activity
Aspect: molecular function
Evidence codes: EXP inferred from experiment; IBA biological aspect of ancestor; IDA direct assay; IEA electronic annotation

Genes annotated directly (3):
- PTGES (prostaglandin E synthase): enables, EXP PMID:10377395; EXP PMID:10869354; EXP PMID:12244105; EXP PMID:12460774; 7 more
- PTGES2 (prostaglandin E synthase 2): enables, EXP PMID:10922363; IDA PMID:12804604; EXP PMID:17585783; EXP PMID:18198127; 2 more
- PTGES3 (prostaglandin E synthase 3): enables, EXP PMID:10922363; IDA PMID:10922363; IEA; IBA
